# GOBP_POSITIVE_REGULATION_OF_HEMATOPOIETIC_PROGENITOR_CELL_DIFFERENTIATION

Organism: Homo sapiens
Source: MSigDB 2026.2.Hs, GO biological process

positive regulation of hematopoietic progenitor cell differentiation

Members (6):
ZBTB1, ZNHIT1, DHX36, KITLG, FOXC1, NUDT21

Exact source: GO:1901534
